# BIOCARTA_NFAT_PATHWAY

Organism: Mus musculus
Source: MSigDB 2026.2.Mm, BioCarta pathways

NFAT and Hypertrophy of the heart (Transcription in the broken heart). Hypertrophy associated with both hypertension and obstruction to ventricular outflow leads to pathologic cardiac growth and it is associated with increase morbidity and mortality. Symptomatic ventricular disease takes a growing toll on the health of nations. As other cardiovascular diseases such as stroke and myocardial infraction are in decline as causes of mortality, the heart failure problem becomes increasingly urgent. Congenital heart defects occur in 1% of live births and fetal heart malformations are implicated in many pregnancies that end in still-birth or spontaneous abortion. The current paradigm suggests that the heart adapts to excess of hemodynamic loading by compensatory hypertrophy, which under condition of persistent stress, over time evolves into dysfunction and myocardial failure. There is considerable evidence that direct effects of increased mechanical stress are sensed within the ventricular wall and that signals critical for the generation of growth responses. Despite compelling statistics we still do not understand biochemically why heart defects are so prevalent. A single transcriptional regulator initially associated with the activation of the T-cells

Members (47):
- Pik3cg (phosphatidylinositol-4,5-bisphosphate 3-kinase catalytic subunit gamma)
- Camk2a (calcium/calmodulin-dependent protein kinase II alpha)
- Gata4 (GATA binding protein 4)
- Camk4 (calcium/calmodulin-dependent protein kinase IV)
- Gsk3b (glycogen synthase kinase 3 beta)
- Mapk8 (mitogen-activated protein kinase 8)
- Hbegf (heparin-binding EGF-like growth factor)
- Hand1 (heart and neural crest derivatives expressed 1)
- Raf1 (Raf1 proto-oncogene, serine/threonine kinase)
- Agt (angiotensinogen)
- Rps6kb1 (ribosomal protein S6 kinase B1)
- Hras (Hras proto-oncogene, GTPase)
- Nfatc2 (nuclear factor of activated T cells, cytoplasmic, calcineurin dependent 2)
- F2 (coagulation factor II)
- Pik3r1 (phosphoinositide-3-kinase regulatory subunit 1)
- Myh2 (myosin, heavy polypeptide 2, skeletal muscle, adult)
- Calm3 (calmodulin 3)
- Prkar2b (protein kinase, cAMP dependent regulatory, type II beta)
- Edn1 (endothelin 1)
- Nfatc4 (nuclear factor of activated T cells, cytoplasmic, calcineurin dependent 4)
- Ppp3ca (protein phosphatase 3, catalytic subunit, alpha isoform)
- Akt1 (Akt serine/threonine kinase 1)
- Hand2 (heart and neural crest derivatives expressed 2)
- Ppp3cb (protein phosphatase 3, catalytic subunit, beta isoform)
- Mapk3 (mitogen-activated protein kinase 3)
- Acta1 (actin alpha 1, skeletal muscle)
- Calm1 (calmodulin 1)
- Mef2c (myocyte enhancer factor 2C)
- Csnk1a1 (casein kinase 1, alpha 1)
- Nppa (natriuretic peptide type A)
- Map2k1 (mitogen-activated protein kinase kinase 1)
- Igf1 (insulin-like growth factor 1)
- Fgf2 (fibroblast growth factor 2)
- Prkacb (protein kinase, cAMP dependent, catalytic, beta)
- Prkar1b (protein kinase, cAMP dependent regulatory, type I beta)
- Calr (calreticulin)
- Nkx2-5 (NK2 homeobox 5)
- Pik3ca (phosphatidylinositol-4,5-bisphosphate 3-kinase catalytic subunit alpha)
- Nfatc1 (nuclear factor of activated T cells, cytoplasmic, calcineurin dependent 1)
- Ctf1 (cardiotrophin 1)
- Prkar2a (protein kinase, cAMP dependent regulatory, type II alpha)
- Ppp3cc (protein phosphatase 3, catalytic subunit, gamma isoform)
- Mapk1 (mitogen-activated protein kinase 1)
- Mapk14 (mitogen-activated protein kinase 14)
- Prkar1a (protein kinase, cAMP dependent regulatory, type I, alpha)
- Crebbp (CREB binding protein)
- Nfatc3 (nuclear factor of activated T cells, cytoplasmic, calcineurin dependent 3)
